microRNA set: TCP11L2
Species: Homo sapiens
Database: miEAA, NPInter mature

microRNAs (24):
hsa-miR-1269a hsa-miR-380-3p hsa-miR-580-3p hsa-miR-1287-5p hsa-miR-4251 hsa-miR-365b-3p hsa-miR-1243 hsa-miR-3134 hsa-miR-203a-3p hsa-miR-548u hsa-miR-200b-3p hsa-miR-134-5p hsa-miR-556-3p hsa-miR-365a-3p hsa-miR-429 hsa-miR-3130-3p hsa-miR-1278 hsa-miR-101-3p hsa-miR-140-3p hsa-miR-3118 hsa-miR-660-5p hsa-miR-885-3p hsa-miR-200c-3p hsa-miR-548k
